# Decreased level of heparin co-factor II

Organism: Homo sapiens
Source: Human Phenotype Ontology gene annotations

An abnormality of coagulation related to a decreased concentration of heparin co-factor II

Genes with this phenotype in their diseases (3):
- GGCX (gamma-glutamyl carboxylase): Hereditary combined deficiency of vitamin K-dependent clotting factors (ORPHA:98434, frequent)
- SERPINC1 (serpin family C member 1): hereditary antithrombin deficiency (OMIM:613118, 1/1)
- VKORC1 (vitamin K epoxide reductase complex subunit 1): Hereditary combined deficiency of vitamin K-dependent clotting factors (ORPHA:98434, frequent)

Identifier: HP:0040226
Synonyms: Heparin co-factor II deficiency
Parent terms: is a Abnormality of the common coagulation pathway
